# T cell activation

Organism: Gallus gallus
Source: Gene Ontology annotations
Aspect: biological process
Evidence codes: IBA biological aspect of ancestor; IEA electronic annotation

The change in morphology and behavior of a mature or immature T cell resulting from exposure to a mitogen, cytokine, chemokine, cellular ligand, or an antigen for which it is specific.

Genes annotated directly (3):
- CD28 (CD28 molecule): involved in, IBA; IEA
- RASGRP1 (RAS guanyl releasing protein 1): involved in, IBA; IEA
- ADA (adenosine deaminase): involved in, IBA; IEA

Genes annotated directly: involved in, IEA (16):
- NLRC3 (NLR family CARD domain containing 3)
- TRAF2 (TNF receptor associated factor 2)
- PDCD5 (programmed cell death 5)
- RBX1 (ring-box 1)
- ZAP70 (zeta chain of T cell receptor associated protein kinase)
- ITK (IL2 inducible T-cell kinase)
- CUL4A (cullin 4A)
- LCK (LCK proto-oncogene, Src family tyrosine kinase)
- CD276 (CD276 molecule)
- PECAM1 (platelet and endothelial cell adhesion molecule 1)
- NOC4L (nucleolar complex associated 4 homolog)
- SLA2 (Src like adaptor 2)
- GRB2 (growth factor receptor bound protein 2)
- RAB7L1 (RAB7, member RAS oncogene family-like 1)
- PTPN6 (protein tyrosine phosphatase non-receptor type 6)
- CD38 (CD38 molecule)

Genes annotated directly: involved in, IBA (4):
- CD4 (CD4 molecule)
- CD48 (CD48 molecule)
- HSPD1 (heat shock protein family D (Hsp60) member 1)
- SH2D2A (SH2 domain containing 2A)

Further genes annotated to more specific terms (123):
A0A8V0X4K5, A0A8V0X4T0, A0A8V0X6J6, A0A8V0X6W0, A0A8V0X6W5, A0A8V0XA14, A0A8V0XE51, A0A8V0XN35, A0A8V0XS33, A0A8V0XU73, A0A8V0XY91, A0A8V0Y5K4, A0A8V0Y5L9, A0A8V0YIF6, A0A8V0YIQ0, A0A8V0YTA4, A0A8V0YZ20, A0A8V0YZA1, A0A8V0YZN7, A0A8V0YZP4, A0A8V0YZS7, A0A8V0YZX2, A0A8V0YZX3, A0A8V0Z0H2, A0A8V0Z0Z1,
A0A8V0Z212, A0A8V0Z6S0, A0A8V0Z7M0, ADAM17, ANXA1, ASCL2, ATF2, BLEC1, BLEC3, CD3D, CD3E, CD74, CD8A, CHD7, CRTAM, CTPS1, DLL4, ENTPD7, EOMES, FADD, FOXN1, GATA3, GLI3, GPHRB, IFNA3,
IFNKL1, IFNW1, IKZF3, IL10, IL12B, IL18, IRF4, JAG2, KIT, KMT2A, LEPR, LFNG, LMBR1L, LOC100857817, LOC100858177, LOC101747821, LOC107049158, LOC107049168, LOC107053306, LOC107053324, LOC121106473, LOC121106480, LOC121106526, LOC121106949, LOC121110775,
LOC121110778, LOC121113232, LOC121113234, LOC121113327, LOC121113331, LOC121113333, LOC124416945, LOC124417056, LOC768614, LOC776018, MSN, MTOR, MYB, NFKBIZ, NHEJ1, PDP2, PIK3R1, PLXNA1, PRR7, PTPRC, RABL3, RAG1, RAG2, RHOH, RSAD2,
SCRIB, SEMA6D, SHH, STAT4, STOML2, STX11, TBX21, THEMIS, TNFSF8, TOX, TREM2, USP44, YLEC12, YLEC44, YLEC46, YLEC50, YLEC53, YLEC62, YLEC8, ZBTB46, ZBTB7B, ZFP36L2, ZNF131

Identifier: GO:0042110
Synonyms: T lymphocyte activation; T-cell activation; T-lymphocyte activation
Parent terms: is a lymphocyte activation
Child terms with annotated genes: establishment of T cell polarity (2); T cell activation involved in immune response (27); T cell differentiation (81); T cell proliferation (4); gamma-delta T cell activation (1); alpha-beta T cell activation (49)
